Organism: Mus musculus
Source: Mouse Genome Informatics, Mammalian Phenotype annotations of single-gene genotypes

Genes whose perturbation gives this phenotype (58):
- Mrps18c (mitochondrial ribosomal protein S18C): Mrps18c<tm1.1(KOMP)Vlcg>/Mrps18c<tm1.1(KOMP)Vlcg> PMID:32376682
- Rnf2 (ring finger protein 2): Rnf2<tm1Mvl>/Rnf2<tm1Mvl> PMID:12589020
- Acvr1 (activin A receptor, type 1): Acvr1<tm1Bhr>/Acvr1<tm1Bhr> PMID:10479450; Acvr1<tm1Bhr>/Acvr1<tm1Bhr> PMID:17117439; Acvr1<tm1.1Vk>/Acvr1<tm1.1Vk> PMID:17117439
- Mrpl22 (mitochondrial ribosomal protein L22): Mrpl22<tm1b(KOMP)Mbp>/Mrpl22<tm1b(KOMP)Mbp> PMID:32376682
- Prickle1 (prickle planar cell polarity protein 1): Prickle1<tm1Nue>/Prickle1<tm1Nue> PMID:19706528
- Cyc1 (cytochrome c-1): Cyc1<em1(IMPC)Bay>/Cyc1<em1(IMPC)Bay>
- Usp39 (ubiquitin specific peptidase 39): Usp39<em1Imat>/Usp39<em1Imat> PMID:35440748
- Dido1 (death inducer-obliterator 1): Dido1<tm2Cmar>/Dido1<tm2Cmar> PMID:21660050
- Borcs6 (BLOC-1 related complex subunit 6): Borcs6<tm1.1(KOMP)Vlcg>/Borcs6<tm1.1(KOMP)Vlcg> PMID:35726782
- Mrpl3 (mitochondrial ribosomal protein L3): Mrpl3<em1(IMPC)J>/Mrpl3<em1(IMPC)J> PMID:32376682
- Smad4 (SMAD family member 4): Smad4<tm1.1Rob>/Smad4<tm1.1Rob> PMID:15215210
- Crb2 (crumbs family member 2): Crb2<tm1Vlcg>/Crb2<tm1Vlcg> PMID:22072575
- Eif4e (eukaryotic translation initiation factor 4E): Eif4e<Tn(pb-Act-RFP)1Xwu>/Eif4e<Tn(pb-Act-RFP)1Xwu> PMID:34013332
- Zc3h4 (zinc finger CCCH-type containing 4): Zc3h4<em1(IMPC)Mbp>/Zc3h4<em1(IMPC)Mbp> PMID:33246328
- Taf13 (TATA-box binding protein associated factor 13): Taf13<em1(IMPC)J>/Taf13<em1(IMPC)J> PMID:38593904
- L3mbtl2 (L3MBTL2 polycomb repressive complex 1 subunit): L3mbtl2<tm1.2Haho>/L3mbtl2<tm1.2Haho> PMID:22770845
- Acvr1b (activin A receptor, type 1B): Acvr1b<tm1Enl>/Acvr1b<tm1Enl> PMID:9512518
- Dab2 (disabled 2, mitogen-responsive phosphoprotein): Dab2<tm1.1Cpr>/Dab2<tm1.1Cpr> PMID:11927540
- Ilk (integrin linked kinase): Ilk<tm1Ref>/Ilk<tm1Ref> PMID:12670870
- Fgfr1 (fibroblast growth factor receptor 1): Fgfr1<tm5.2Sor>/Fgfr1<tm5.2Sor> PMID:26341559
- Elof1 (ELF1 homolog, elongation factor 1): Elof1<tm1.1(KOMP)Vlcg>/Elof1<tm1.1(KOMP)Vlcg> PMID:31276560
- Rab6a (RAB6A, member RAS oncogene family): Rab6a<tm1.2Ics>/Rab6a<tm1.2Ics> PMID:26641717
- Bmpr2 (bone morphogenetic protein receptor type 2): Bmpr2<tm1Kmi>/Bmpr2<tm1Kmi> PMID:10772805
- Rac1 (Rac family small GTPase 1): Rac1<tm1Jms>/Rac1<tm1Jms> PMID:10030666
- Hif1a (hypoxia inducible factor 1, alpha subunit): Hif1a<tm1.1Mcs>/Hif1a<tm1.1Mcs> PMID:16510872
- Wnt3 (WNT family member 3): Wnt3<tm1Brd>/Wnt3<tm1Brd> PMID:10431240
- Exosc1 (exosome component 1): Exosc1<em1(IMPC)J>/Exosc1<em1(IMPC)J> PMID:37940010
- Adamts9 (ADAM metallopeptidase with thrombospondin type 1 motif 9): Adamts9<tm1.2Apte>/Adamts9<tm1.2Apte> PMID:27297885
- Dpy30 (dpy-30, histone methyltransferase complex regulatory subunit): Dpy30<tm1a(KOMP)Wtsi>/Dpy30<tm1a(KOMP)Wtsi> PMID:25805847
- Gdf11 (growth differentiation factor 11): Gdf11<tm1Sjl>/Gdf11<tm1Sjl> PMID:30661984
- Zic3 (zinc finger protein of the cerebellum 3): Zic3<tm1Bca>/Zic3<tm1Bca> PMID:16397896; Zic3<tm1Bca>/Y PMID:16397896
- Smad2 (SMAD family member 2): Smad2<tm1Enl>/Smad2<tm1Enl> PMID:9655392; Smad2<tm1Rob>/Smad2<tm1Rob> PMID:9529255
- Mrps22 (mitochondrial ribosomal protein S22): Mrps22<tm1.1(KOMP)Vlcg>/Mrps22<tm1.1(KOMP)Vlcg> PMID:32376682
- Fermt2 (fermitin family member 2): Fermt2<tm1Ref>/Fermt2<tm1Ref> PMID:18483218
- Taf10 (TATA-box binding protein associated factor 10): Taf10<tm1.1Lzt>/Taf10<tm1.1Lzt> PMID:12773572
- Rbm14 (RNA binding motif protein 14): Rbm14<em1Wli>/Rbm14<em1Wli> PMID:31794640
- Mga (MAX gene associated): Mga<Gt(E153E01)Wrst>/Mga<Gt(E153E01)Wrst> PMID:25516968
- Fdxr (ferredoxin reductase): Fdxr<tm1Xch>/Fdxr<tm1Xch> PMID:28747430
- Pik3c3 (phosphatidylinositol 3-kinase catalytic subunit type 3): Pik3c3<tm1.1Fawa>/Pik3c3<tm1.1Fawa> PMID:21283715
- Mcrs1 (microspherule protein 1): Mcrs1<tm1.1(KOMP)Vlcg>/Mcrs1<tm1.1(KOMP)Vlcg> PMID:31671403
- Hnf1b (HNF1 homeobox B): Hnf1b<tm1Sce>/Hnf1b<tm1Sce> PMID:10518496
- Fgf8 (fibroblast growth factor 8): Fgf8<tm1.2Mrt>/Fgf8<tm1.2Mrt> PMID:10421635; Fgf8<tm1.4Mrt>/Fgf8<tm1.4Mrt> PMID:10421635; Fgf8<tm1.2Mrt>/Fgf8<tm1.4Mrt> PMID:10421635
- Apex1 (apurinic/apyrimidinic endonuclease 1): Apex1<tm1Djc>/Apex1<tm1Djc> PMID:9806499
- Rangap1 (RAN GTPase activating protein 1): Rangap1<Gt(U3neo)1B6Rul>/Rangap1<Gt(U3neo)1B6Rul> PMID:8314081
- Foxd3 (forkhead box D3): Foxd3<tm1Lby>/Foxd3<tm1Lby> PMID:12381664; Foxd3<tm1.1Lby>/Foxd3<tm1.1Lby> PMID:12381664; Foxd3<tm2Lby>/Foxd3<tm2Lby> PMID:12381664
- Rybp (RING1 and YY1 binding protein): Rybp<tm1Nisa>/Rybp<tm1Nisa> PMID:16055728
- Apc (APC, WNT signaling pathway regulator): Apc<tm2Mmt>/Apc<tm3Mmt> PMID:12645927
- Pofut2 (protein O-fucosyltransferase 2): Pofut2<Gt(RST434)Byg>/Pofut2<Gt(RST434)Byg> PMID:20637190
- Mrpl44 (mitochondrial ribosomal protein L44): Mrpl44<em1(IMPC)J>/Mrpl44<em1(IMPC)J> PMID:32376682
- Rbbp4 (retinoblastoma binding protein 4, chromatin remodeling factor): Rbbp4<em1(IMPC)Mbp>/Rbbp4<em1(IMPC)Mbp> PMID:32285100
- Taf5 (TATA-box binding protein associated factor 5): Taf5<em1(IMPC)J>/Taf5<em1(IMPC)J> PMID:38593904
- Sall4 (spalt like transcription factor 4): Sall4<tm1Ryn>/Sall4<tm1Ryn> PMID:16790473; Sall4<Gt(W097E01)Flo>/Sall4<Gt(W097E01)Flo> PMID:18781635
- Ube2m (ubiquitin-conjugating enzyme E2M): Ube2m<tm1.1(KOMP)Wtsi>/Ube2m<tm1.1(KOMP)Wtsi>
- Cops3 (COP9 signalosome subunit 3): Cops3<tm1Jrl>/Cops3<tm2Jrl> PMID:12972600
- Knk: Knk/Knk PMID:19877283
- Ctnnb1 (catenin beta 1): Ctnnb1<tm1Max>/Ctnnb1<tm1Max> PMID:8582267
- Kansl3 (KAT8 regulatory NSL complex subunit 3): Kansl3<em1(IMPC)J>/Kansl3<em1(IMPC)J> PMID:38769918
- Smad1 (SMAD family member 1): Smad1<tm1Rob>/Smad1<tm1Rob> PMID:11566864

Further genes annotated to more specific terms (32):
- Nanog (Nanog homeobox)
- Med20 (mediator complex subunit 20)
- Wee1 (WEE 1 homolog 1 (S. pombe))
- Gata6 (GATA binding protein 6)
- Med28 (mediator complex subunit 28)
- Trim59 (tripartite motif-containing 59)
- Serpinb5 (serine (or cysteine) peptidase inhibitor, clade B, member 5)
- Tfap2c (transcription factor AP-2, gamma)
- Ecsit (ECSIT signalling integrator)
- Uba3 (ubiquitin-like modifier activating enzyme 3)
- Exosc2 (exosome component 2)
- Dctn6 (dynactin 6)
- Kif16b (kinesin family member 16B)
- Sox2 (SRY (sex determining region Y)-box 2)
- Prkci (protein kinase C, iota)
- Htt (huntingtin)
- t (t-complex)
- Gtf2i (general transcription factor II I)
- Atad3a (ATPase family, AAA domain containing 3A)
- Bptf (bromodomain PHD finger transcription factor)
- Zwint (ZW10 interactor)
- Mesd (mesoderm development LRP chaperone)
- Cxxc1 (CXXC finger protein 1)
- Tpt1 (tumor protein, translationally-controlled 1)
- Lin9 (lin-9 DREAM MuvB core complex component)
- Chd1 (chromodomain helicase DNA binding protein 1)
- Cdc42 (cell division cycle 42)
- Rad51 (RAD51 recombinase)
- Bmpr1a (bone morphogenetic protein receptor, type 1A)
- Nbn (nibrin)
- Fktn (fukutin)
- Txnrd1 (thioredoxin reductase 1)

Phenotype: abnormal embryonic epiblast morphology
any structural anomaly of the transient structure derived from the inner cell mass which lies above the hypoblast; the epiblast tissue gives rise to the three primary germ layers (ectoderm, definitive endoderm, and mesoderm) and to the extraembryonic mesoderm of the visceral yolk sac, the allantois, and the amnion
Identifier: MP:0003886
Synonyms: abnormal ectoblast morphology; abnormal embryonic ectoderm morphology; abnormal EPI; abnormal primary ectoderm morphology; abnormal primitive ectoderm morphology
Parent terms: is a abnormal bilaminar embryonic disk morphology
Child terms with annotated genes: absent embryonic epiblast (14); small embryonic epiblast (13); thick embryonic epiblast (6); increased embryonic epiblast cell apoptosis (11); decreased embryonic epiblast cell proliferation (10); embryonic epiblast cell degeneration (2)
